Transcription factor: CDX2 (caudal type homeobox 2)
Species: Homo sapiens
Database: ChEA3, ARCHS4 co-expression library
Content: the 300 genes whose expression follows the factor's most closely across public RNA-seq samples

Co-expressed genes (300):
CDX1, LGALS4, PHGR1, GPA33, EPS8L3, MISP, CDH17, CLRN3, MYO1A, CLCA1, CDHR5, KRT20, BTNL3, PRR15L, GUCY2C, MOGAT2, AMN, HSD11B2, ZG16, TSPAN8, MUC13, MEP1A, IHH, CHP2, GUCA2A,
FAM3D, TMIGD1, NHERF4, FABP1, CDHR2, CDC42EP5, ISX, SLC39A5, FUT3, TMEM54, ENTPD8, BAIAP2L2, BTNL8, CES2, URAD, PPP1R14D, VIL1, ST6GALNAC1, CLDN7, PRAP1, SLC5A1, SLC6A19, PLS1, DEFA6, HHLA2,
GUCA2B, EPCAM, DPEP1, SPINK4, NXPE4, ALDOB, HNF4A, SDCBP2, TRIM15, XPNPEP2, GNA11, ACE2, ANPEP, DHRS11, SLC26A3, SI, HEPH, ADAMDEC1, USH1C, ENPEP, TMEM253, SLC10A2, HNF4G, DGAT1, SLC9A3,
IGHA2, FABP2, MEP1B, CLDN3, ST14, CYP4F12, TFF3, CPO, PLA2G2A, PRR15, APOBEC1, MYH14, MYO1D, MUC3A, B3GNT3, ACE, CAPN5, TJP3, LYPD8, TM6SF2, ANO9, TM4SF20, SLC7A9, PLCB3, NR1I2,
GBA3, MUC17, ITLN2, CLCA4, ARHGEF16, NXPE1, NAALADL1, MTTP, AOC1, ADGRG7, SELENOP, PTPRH, MTMR11, DEFA5, CREB3L3, ACSL5, MS4A12, REG4, RBP2, TST, GMDS, FABP6, PYY, SLC51B, NOX1,
SLC44A4, SLC15A1, TUBAL3, SLC23A1, TMEM238L, FXYD3, CGN, CEACAM5, GGT6, SLC13A2, TMEM45B, ATP8B1, PRSS8, TPRN, PLEKHG6, SACK1E, CCL15-CCL14, KLF5, TRIM31, CEACAM1, LRRC19, NLRP6, SELENBP1, LRRC66, GCNT3,
ACADS, CEACAM7, MALL, CBLC, MUC2, CALML4, CLDN15, MYO15B, FCGBP, CA7, KHK, MGAT4B, TDP2, TMEM82, AQP8, MAOA, NBL1, PIGR, ESRRA, OLFM4, HKDC1, MGAM, MYO7B, IGHA1, SULT1A2,
CA4, EPS8L2, CES3, DQX1, CLDN23, ELMO3, APOA4, SEMA4G, POF1B, IL22RA1, SLC17A4, REG3A, LRATD2, AGPAT2, GPX2, ERICH4, SLC5A9, ADH1C, GPT, ETHE1, PCK2, MST1R, DMBT1, UGT2B17, AKR7A3,
ADTRP, ITLN1, SLC5A12, RAPGEFL1, GPR160, VILL, CCL25, ENTPD5, TMPRSS2, PBLD, ERN2, STAP2, AGR2, ITM2C, DSG2, VIPR1, SPINT1, ELF3, TBX10, TMEM37, VDR, LGALS2, TRPM4, PCK1, TMEM141,
MYO5B, CKMT1A, MALRD1, B3GALT5, ATP1A1, KCNJ13, EPB41L4B, CANT1, OTOP2, LGALS3, SOWAHA, SMPD3, ERBB3, SLC67A1, BICDL2, CYP4F2, REEP6, HDHD3, IL17RE, GOLM1, PLB1, LSR, TMC4, CYP2C18, GATA5,
C3orf85, LLGL2, ABO, CNNM4, DDC, PKP3, CAPN9, FOXA3, NEURL1B, AXIN2, ACSS2, SUCLG2, ZBTB7B, ALPI, GIPC2, LRRC31, KCNK5, OAT, FAM3B, SMIM22, NHSL3, ATP2C2, NR1H4, MMP15, HSD17B11,
TSPAN1, CYP2J2, RETSAT, MVP, RAB25, ABCG2, PRR13, TINAG, BCL2L15, SLC26A2, MICALL2, PTK6, JCHAIN, IGHV3-7, RBM47, ACY1, ZNF511-PRAP1, B4GALNT3, SLC9A2, NOS2, GALNT12, VSIG2, PPP1R16A, RNF186, DUOX2
